Disease: Seckel syndrome 8
Species: Homo sapiens
Database: GenCC gene-disease validity submissions
Identifier: MONDO:0014350

Genes (1):
- DNA2 (DNA replication helicase/nuclease 2): moderate (autosomal recessive, Ambry Genetics); strong (autosomal recessive, Labcorp Genetics (formerly Invitae)) PMID:24389050 PMID:31045292; limited (autosomal recessive, G2P) PMID:24389050 PMID:31045292; strong (autosomal recessive, PanelApp Australia) PMID:24389050 PMID:31045292
